Organism: Saccharomyces cerevisiae S288C
Source: Gene Ontology annotations
Aspect: molecular function
Evidence codes: IBA biological aspect of ancestor; IEA electronic annotation

Genes annotated directly (2):
- BAT1 (branched-chain-amino-acid transaminase BAT1): enables, IBA; IEA
- BAT2 (branched-chain-amino-acid transaminase BAT2): enables, IBA; IEA

GO term: L-leucine:2-oxoglutarate transaminase activity
Catalysis of the reaction:L-leucine + 2-oxoglutarate = 4-methyl-2-oxopentanoate + L-glutamate.
Identifier: GO:0052654
Synonyms: L-leucine aminotransferase activity; L-leucine-2-oxoglutarate transaminase activity
Parent terms: is a branched-chain-amino-acid:2-oxoglutarate transaminase activity
